# ZNF703 (zinc finger protein 703)

Organism: Homo sapiens
Source: ChEA3 tissue library, circulatory
Content: genes co-expressed with the factor in samples of this tissue

Co-expressed genes (300):
MAPRE3, RTL8C, MYADM, ARHGAP1, NUMBL, SCARF2, C11orf24, CREB3L1, PRAF2, CERCAM, EFEMP2, LOXL1, TRIM8, GPC1, PPDPF, AGPAT1, PLPPR2, BET1L, GLI2, PIK3R2, RAB3A, CACNG8, CTF1, SYDE1, TEAD3,
SDC3, SELENOM, APOBEC3C, CLEC11A, WNK4, RCN3, CKAP4, PPARD, CAPN5, ASPHD1, NCDN, MMP17, CACNG7, IQSEC2, SEPTIN9, CNTNAP1, TMEM256-PLSCR3, PDLIM2, BRSK1, POFUT2, CIMAP1C, NFIX, RIN1, SDSL, CLIP3,
ANXA11, ANKRD34A, DRP2, BCL9L, TBC1D10A, PDLIM7, TMEM8B, CYB5R3, TSKU, FOXD1, TGFBR3L, RARG, MMP14, ZBTB4, ASB1, TCTA, SLC35C1, BCL3, TM6SF2, LHPP, AL034550.1, KCTD11, SMPD1, COL1A1, RRAS,
ECM1, BACE1, LARP6, TNFRSF1A, ZDHHC9, BRD3OS, GRIN2D, MXRA8, MYL9, KDELR1, MACROH2A2, IFI27L2, TGFB1I1, JOSD2, LGALS3BP, B4GALT1, SERTAD2, TMEM214, SORBS3, ELOF1, PGRMC2, PACS1, TIMP2, FKBP10, MMP24OS,
PCDHGC3, CHID1, GIP, TPM2, AHRR, GYS1, VSTM2L, GMPPA, KDELR3, VASN, TAGLN, MARVELD1, VSIR, LRRC73, PHLDA3, POLD4, PCED1B, SIDT2, COPZ2, CBR1, STBD1, RP11-301M17.1, IGFBP6, OAF, TADA3,
RUSC2, RP11-29H23.5, ZNF469, THY1, TFG, DNAAF8, MAMSTR, TESK1, C11orf68, PCOLCE, AC090958.5, MXRA7, RABAC1, ERGIC1, CST3, RPS9P1, ORMDL3, BAIAP2L2, DDA1, BCL2L2, SYVN1, RP11-404P21.8, UBQLN2, AC145212.2, SSC5D,
MAGEE1, MAGED1, PLXNA3, ERBB2, TPBG, AP2A1, BAG3, CHPF, SLC38A12, PIANP, PPP2R5B, CDKN2A, DOK1, RPL29P19, ABL1, CDC42EP2, SERINC2, PCBP4, DNAJC30, ARF4, GDI1, PDE4A, PANX2, HCG4, PCDHGA12,
VAX2, MAP2K3, ATXN10, C1orf122, MAP1A, ACOX2, NRSN2, ERCC2, RUSF1, MAN2B2, NPR2, HEBP1, SLC13A3, CCDC92, GALNT2, TNFRSF12A, AFP, SPATA9, PMM1, MOB3A, ZFAND3, TMED9, SSH1, NACC1, ARSA,
FZD2, NTNG2, TRNP1, C12orf75, MOK, CEND1, ALKBH6, ADAMTS12, LOX, MGAT1, C2CD2L, TRPM4, RECK, RRAGA, FMN2, DOK4, NAALADL1, EMP3, TSKS, SLC35E1, CD81, KCNE5, TRAPPC1, FAM20C, FBLN7,
CD200, EPDR1, PARP3, ADGRB2, UXS1, SLC39A7, SRF, NUDT22, PLBD2, COL6A1, STC2, TMEM175, SLC16A3, RGS4, SLC35B2, SCAF1, ITM2C, PAPSS2, GPR150, MEIS3, ARSB, PITX3, NECAB2, FKBP11, PI4K2A,
MRAS, SPRYD3, RRBP1, MLX, SH3RF1, ADAM21, TRPV2, RAB7B, SRPRA, PPIEL, COL6A2, WIZ, RP11-8H2.1, NRBP2, SLC39A13, CTIF, UFSP1, TSLIG3A, GGT7, SHB, AL590763.16, FAM174A, PARVA, P4HB, C22orf46P,
FKRP, LRP12, TAF10, SPOCD1, G6PC3, FAH, MFAP5, PIK3CD, GARIN1B, SAMD4B, CES2, ARSK, DRAP1, DIPK1A, TMEM198, LRP10, SPRN, ADAMTS2, GPAA1, AMPD2, CGB7, SSH3, KDELR2, PRKCD, CCR10
